Glyphonycteris sylvestris: curated Gene Ontology annotations
Source: UniProt-GOA
Evidence codes: ISS sequence or structural similarity

mitochondrial inner membrane (cellular component, GO:0005743)
- MT-CYB (Cytochrome b): located in, ISS
